SNHG20 (small nucleolar RNA host gene 20)
Homo sapiens, LncTarD

Positively regulated targets (10):
- BCL2 (BCL2 apoptosis regulator): Glioma, apoptosis process(-);PTEN/PI3K/AKT signaling pathway(+); PMID 30657567
- ZFX (zinc finger protein X-linked): Gastric cancer, ceRNA(miR-495-3p), cell proliferation(+);cell invasion(+); PMID 30520073
- ADAM10 (ADAM metallopeptidase domain 10): Cervical cancer, ceRNA(miR-140-5p), cell proliferation(+);cell invasion(+);MEK/ERK signaling pathway(+); PMID 29604594
- MMP9 (matrix metallopeptidase 9): Malignant glioma, transcriptional regulation, cell proliferation(+);cell migration(+);cell invasion(+);Vasculogenic mimicry(+); PMID 30744670
- ZEB2 (zinc finger E-box binding homeobox 2): Non-small cell lung cancer, ceRNA(miR-154), cell proliferation(+);cell migration(+);cell invasion(+);apoptosis process(-); Non-small cell lung cancer, ceRNA(miR-154), apoptosis process(-);cell proliferation(+);cell migration(+);cell invasion(+); PMID 30780105
- ROCK1 (Rho associated coiled-coil containing protein kinase 1): Ovarian cancer, ceRNA(miR-148a), cell migration(-);cell invasion(-); PMID 34836544
- MDM2 (MDM2 proto-oncogene): Malignant glioma, ceRNA(miR-4486), cell proliferation(+);cell migration(+);apoptosis process(-); PMID 31298384
- MMP1 (matrix metallopeptidase 1): Malignant glioma, transcriptional regulation, cell proliferation(+);cell migration(+);cell invasion(+);Vasculogenic mimicry(+); PMID 30744670
- VE-Cadherin: Malignant glioma, transcriptional regulation, cell proliferation(+);cell migration(+);cell invasion(+);Vasculogenic mimicry(+); PMID 30744670
- RUNX2 (RUNX family transcription factor 2): Osteosarcoma, ceRNA(miR-139), tumorigenesis(+);apoptosis process(-); Non-small cell lung cancer, ceRNA(miR-154), cell proliferation(+);cell migration(+);cell invasion(+);apoptosis process(-); Non-small cell lung cancer, ceRNA(miR-155), apoptosis process(-);cell proliferation(+);cell migration(+);cell invasion(+); PMID 30072099, 30780105

Negatively regulated targets (10):
- BAX (BCL2 associated X, apoptosis regulator): Glioma, apoptosis process(-);PTEN/PI3K/AKT signaling pathway(+); PMID 30657567
- CDH1 (cadherin 1): Hepatocellular carcinoma, histone modification, cell invasion(+);prognosis(-); PMID 28282787
- CDKN1A (cyclin dependent kinase inhibitor 1A): Non-small cell lung cancer, histone modification, cell proliferation(+);cell migration(+); PMID 28981099
- CTNNB1 (catenin beta 1): Ovarian cancer, WNT/beta-catenin signaling pathway(+);cancer progression(+); PMID 29101241
- FOXK1 (forkhead box K1): Malignant glioma, mRNA decay, cell proliferation(+);cell migration(+);cell invasion(+);Vasculogenic mimicry(+); PMID 30744670
- MIR140 (microRNA 140): Laryngeal squamous cell carcinoma, transcriptional regulation, cancer progression(+);cell proliferation(+); PMID 31081112
- MIR197 (microRNA 197): Non-small cell lung cancer, sponge, cell proliferation(+);cell migration(+);apoptosis process(-);WNT/beta-catenin signaling pathway(-); PMID 31957836
- MIR4486 (microRNA 4486): Malignant glioma, sponge, cell proliferation(+);MDM2/p53 signaling pathway(-); PMID 31298384
- NSG1 (neuronal vesicle trafficking associated 1): Malignant glioma, cell proliferation(+); PMID 30774368
- PTEN (phosphatase and tensin homolog): Hepatocellular carcinoma, cell growth(-);cell proliferation(-);apoptosis process(+); Hepatocellular carcinoma, protein degradation, cell proliferation(+);apoptosis process(-); PMID 30690477

Targets reported both ways (1):
- LIN28A (lin-28 RNA binding posttranscriptional regulator A): Oral squamous cell carcinoma, ceRNA(miR-197), tumorigenesis(+); Oral squamous cell carcinoma, ceRNA(miR-197), tumorigenesis(+);cell proliferation(+) ; PMID 32185664, 30394668

Targets, other relation (2):
- EZH2 (enhancer of zeste 2 polycomb repressive complex 2 subunit): Non-small cell lung cancer, interact with protein, cell proliferation(+);cell migration(+); Hepatocellular carcinoma, interact with protein, cell invasion(+);prognosis(-); PMID 28981099, 28282787
- SNHG20 (small nucleolar RNA host gene 20): Hepatocellular carcinoma, cell proliferation(+);apoptosis process(-); PMID 34869051
